Gene list: acute necrotizing encephalopathy
Species: Homo sapiens
Database: Harmonizome dataset HPO Gene-Disease Associations
Link: http://compbio.charite.de/hpoweb/showterm?id=HP:0006965
Set type: phenotype
Association: gene-phenotype associations by mapping disease genes to disease phenotypes
Measurement: association by data aggregation

Genes (18):
- FOXRED1 (FAD dependent oxidoreductase domain containing 1)
- NDUFA1 (NADH:ubiquinone oxidoreductase subunit A1)
- NDUFA11 (NADH:ubiquinone oxidoreductase subunit A11)
- NDUFAF1 (NADH:ubiquinone oxidoreductase complex assembly factor 1)
- NDUFAF2 (NADH:ubiquinone oxidoreductase complex assembly factor 2)
- NDUFAF3 (NADH:ubiquinone oxidoreductase complex assembly factor 3)
- NDUFAF4 (NADH:ubiquinone oxidoreductase complex assembly factor 4)
- NDUFAF5 (NADH:ubiquinone oxidoreductase complex assembly factor 5)
- NDUFB3 (NADH:ubiquinone oxidoreductase subunit B3)
- NDUFB9 (NADH:ubiquinone oxidoreductase subunit B9)
- NDUFS1 (NADH:ubiquinone oxidoreductase core subunit S1)
- NDUFS2 (NADH:ubiquinone oxidoreductase core subunit S2)
- NDUFS3 (NADH:ubiquinone oxidoreductase core subunit S3)
- NDUFS4 (NADH:ubiquinone oxidoreductase subunit S4)
- NDUFS6 (NADH:ubiquinone oxidoreductase subunit S6)
- NDUFV1 (NADH:ubiquinone oxidoreductase core subunit V1)
- NDUFV2 (NADH:ubiquinone oxidoreductase core subunit V2)
- NUBPL (NUBP iron-sulfur cluster assembly factor, mitochondrial)
